Ehlers-Danlos Syndrome, Type IV
Homo sapiens, DisGeNET, all sources

UMLS: C0268338
Class: Disease or Syndrome

Score 0.3 or more (2):
COL3A1, SLC39A13

Score below 0.1, mostly text-mined (5):
- COL1A1 (collagen type I alpha 1 chain)
- COL1A2 (collagen type I alpha 2 chain)
- FBN1 (fibrillin 1)
- TNXB (tenascin XB)
- ADGRG1 (adhesion G protein-coupled receptor G1)
